maintenance of DNA repeat elements (GO:0043570)
Saccharomyces cerevisiae, YeastEnrichr library GO Biological Process 2018

Set type: genes annotated to a Gene Ontology biological process

Genes (27):
- CDC9 (DNA ligase (ATP) CDC9)
- CSM2 (Csm2p)
- CSM3 (Csm3p)
- CTF18 (Ctf18p)
- CTF8 (Ctf8p)
- DCC1 (Dcc1p)
- FOB1 (replication fork barrier binding protein FOB1)
- MRC1 (chromatin-modulating protein MRC1)
- MRE11 (MRX complex nuclease subunit)
- MSH2 (mismatch repair ATPase MSH2)
- MSH3 (mismatch repair protein MSH3)
- MSH6 (mismatch repair ATPase MSH6)
- NUR1 (Nur1p)
- PBP1 (Pbp1p)
- POL30 (proliferating cell nuclear antigen)
- RAD27 (multifunctional nuclease RAD27)
- RAD50 (MRX complex DNA-binding subunit)
- RTG2 (Rtg2p)
- RTT109 (H3 histone acetyltransferase RTT109)
- SEM1 (proteasome regulatory particle lid subunit SEM1)
- SHU1 (Shu1p)
- SHU2 (Shu2p)
- SRC1 (Src1p)
- TOF1 (Tof1p)
- XRS2 (Xrs2p)
- YCS4 (condensin subunit YCS4)
- YEN1 (crossover junction endodeoxyribonuclease)
